# 17018861-TableS1

Organism: Homo sapiens
Source: Harmonizome dataset GeneSigDB Published Gene Signatures
Set type: PubMedID
Association: gene-PubMedID associations by PubMedID of publication reporting gene signature
Measurement: association by data aggregation

Genes (102):
DDIT4, TUT7, SLC16A6, ADM, MAN1A1, AREG, C1QA, TCN2, RNASE4, UBXN2B, FCGR2C, GADD45B, PDK4, DUSP1, MERTK, PABPC4, GRAMD2B, MFGE8, AQP9, HTRA1, TFPI, FKBP5, ADORA3, KLF4, IL10,
IRS2, RNF141, HAL, ACSL1, PLIN2, EDNRB, CNIH4, FPR1, AMPH, SLC1A3, GLO1, MTSS1, CRISPLD2, ETS2, THBS1, FOS, SPTLC2, TSC22D3, SLCO2B1, FCAR, GCLC, TNFRSF21, TBC1D16, SLA, CD1D,
GALNT2, CCRL2, BCAT1, SMPDL3A, IL18R1, ADAMTS2, ZBTB16, MMP19, RPS6KA2, IL1R2, CCND3, KLF9, FRY, SIAH2, GSDME, MRC1, FGR, FAR2, PMFBP1, NFIL3, PDPN, MYC, CEBPD, TPST1, TMT1A,
HSP90B1, SAP30, TNFSF13, LILRA2, SESN1, MFSD6, TNIK, EMP2, AKR1B1, ALOX15B, SLCO4A1, CPM, PHC2, C5, CD163, SPOCK1, PIK3IP1, VSIG4, LHFPL2, HMGB2, IL1R1, MS4A4A, FLT3, IRAK3, PLTP,
CHST15, FAH

Study: PMID:17018861
Link: http://genesigdb.org/genesigdb/signaturedetail.jsp?signatureId=17018861-TableS1
